Huntington disease-like 2 ORPHA:98934
Homo sapiens, Enrichr library Orphanet Augmented 2021

Set type: genes associated with a disease
Resource: http://www.orphadata.org/

Genes (101):
ACTL6B, ADAM11, ADGRB2, ADGRL1, APLP1, ASPNAT, ASTN1, ATP1A3, ATP2B3, B4GALNT4, BRSK1, BRSK2, BSN, C2CD4C, CACNA1B, CACNG7, CALY, CAMKV, CASKIN1, CCDC177, CCDC92B, CCKBR, CDK5R2, CELF3, CELF5,
CELSR3, CERS1, CHD5, CHRNA4, CLVS2, CNIH2, CPLX2, CRHR1, CSPG5, DISP3, DPYSL5, ERC2, GDAP1L1, GDF1, GNG3, GRID2, GRIN1, HCN4, HPCA, HRH3, HS6ST3, INA, JPH3, KCNC1, KCNJ4,
KCNN1, KCNQ2, KIF1A, KIF5A, LHFPL4, LINGO1, LRRC4B, MAPK4, MAPK8IP1, MAPK8IP2, MAST1, MGAT5B, MMD2, MPP2, MYT1, NCAN, NDRG4, NKAIN1, NYAP1, PABPC1L2B, PCDH8, PHF21B, PIANP, PRKCG, PRR36,
PTPN5, RHBDL3, RIMS4, RND2, SALL3, SCRT1, SEPTIN3, SH3GL2, SH3GL3, SLC12A5, SLC8A2, SMIM45, SNAP91, SNCB, ST8SIA3, STXBP5L, SULT4A1, SYT3, TMEM151A, TMEM151B, TMEM179, TMEM59L, UNC13A, VSTM2B, ZCCHC12,
ZDHHC22
